Organism: Homo sapiens
Source: CellMarker 2.0
Tissue: Peripheral blood
Condition: Acute B Lymphoblastic Leukemia

Marker genes (1):
- CD3: experiment (PMID 30643249)

Cell type: T cell, Peripheral blood, Acute B Lymphoblastic Leukemia
Cell Ontology: CL:0000084
Papers: PAX5-driven subtypes of B-progenitor acute lymphoblastic leukemia. Nature genetics 2019 (PMID 30643249)
